oscar
Homo sapiens, Harmonizome dataset GeneRIF Biological Term Annotations

osteoclast associated, immunoglobulin-like receptor. Osteoclasts are multinucleated cells that resorb bone and are essential for bone homeostasis. This gene encodes an osteoclast-associated receptor (OSCAR), which is a member of the leukocyte receptor complex protein family that plays critical roles in the regulation of both innate and adaptive immune responses. The encoded protein may play a role in oxidative stress-mediated atherogenesis as well as monocyte adhesion. Multiple alternatively spliced transcript variants encoding different isoforms have been found for this gene. [provided by RefSeq, Aug 2013] (NCBI Entrez Gene Database, 126014)

Set type: biological term
Association: gene-biological term associations from literature-supported statements describing functions of genes
Measurement: association by literature curation

Genes (4):
- NFATC1 (nuclear factor of activated T cells 1)
- OSCAR (osteoclast associated Ig-like receptor)
- TNFSF11 (TNF superfamily member 11)
- TYROBP (transmembrane immune signaling adaptor TYROBP)
